# mismatch base pair DNA N-glycosylase activity

Organism: Mus musculus
Source: Gene Ontology annotations
Aspect: molecular function
Evidence codes: IEA electronic annotation

Catalysis of the removal of single bases present in mismatches by the cleavage the N-C1' glycosidic bond between the target damaged DNA base and the deoxyribose sugar. The reaction releases a free base and leaves an apurinic/apyrimidinic (AP) site.

Genes annotated directly (1):
- Tdg (thymine DNA glycosylase): enables, IEA

Further genes annotated to more specific terms (3):
Mbd4, Mutyh, Pcna

Identifier: GO:0000700
Parent terms: is a DNA N-glycosylase activity
Child terms with annotated genes: purine-specific mismatch base pair DNA N-glycosylase activity (2); pyrimidine-specific mismatch base pair DNA N-glycosylase activity (2)
